# H2AZ1 (H2A.Z variant histone 1) (part 1 of 7)

Organism: Homo sapiens
Source: GTRD 20.06
Method: at least one ChIP-seq meta-cluster of the factor in the promoter, -1000 to +100 bp from the transcription start site

Bound genes (19381):
PPIF, MRPL18, AC009570.1, ARL2-SNX15, BCAT2, RALB, PAXBP1, SFXN5, ABITRAM, PRR29, AL354813.1, AC004946.2, LITAF, ENSG00000250362, ZNF70, ENSG00000231294, LOC643014, AL596094.1, SGF29, ZNF799, GTF2I, SNORA70J, OCRL, ENSG00000215447, FAM13C,
CAD, ENSG00000249819, AC022784.3, PLEKHF2, ENSG00000181135, CLEC4C, TG, ENSG00000233492, GRAMD1A, SATL1, ROBO4, FOCAD-AS1, AGAP2, HLCS-AS1, UTP20, RN7SKP134, LMNB1, TMEM121, ENSG00000223831, EMP1, TMEM37, UBE2D3, NDOR1, DYNLT3, YARS2,
TLCD3A, CATSPERB, EARS2, GPR183, HNRNPUL2, STARD7, ATP6V1D, MYOZ1, ELL3, CHCHD7, FBXO11, LINC02869, ADSS2, ENSG00000272298, TTC12, LINC02352, ICAM4-AS1, FBRS, ARFGEF2, TRAV16, HSFY1P1, MARCHF2, ENSG00000251131, RGMA, PARP9,
CPOX, MIS18A, RPL34P18, GMDS-DT, HOMER2, ENSG00000260688, TMEM74, ENSG00000253882, TOP3B, ENSG00000279925, ENSG00000253445, ENSG00000237888, ENSG00000229388, NIPAL3, SPMAP2L, ENSG00000245526, HINT2, IMPA2, AL352984.1, MANBAL, TCF21, ENSG00000282827, NPTN, ZNF165, RBMXL1,
RNU6-993P, ENSG00000250247, CRYL1, MIR4634, CYP4F22, KCNC3, CEBPG, ADPRH, ENSG00000214772, PTPDC1, MIB2, ENSG00000213783, SPRR2D, DOLK, LMBR1, UBXN1, ARIH2, EIF2AK2, ENSG00000251105, HSPA8, ACSL3, ZMAT2, ATP6V0A2, BCORL1, MMRN2,
ZNF644, ENSG00000229282, PLLP, SEZ6L, ZNF250, NET1, ENSG00000245330, LINC01504, AC008592.2, ZBTB26, CUTC, RNVU1-34, OR5K4, GBA1, ZNF232-AS1, LOC100420647, CA2, GGN, PLOD2, ENSG00000270507, TIMM23, TUBB3, PRRG4, MMACHC, RNU4ATAC,
TNIP1, C21orf91, SUN2, TTC31, ERBB2, RPE, GANC, ADAMTS7P4, AC022916.1, CC2D1B, ENSG00000215367, DENND1B, DNAH9, SNX33, SPNS3, CCDC28B, AC004803.1, ENSG00000228293, MYZAP, CDYL, NUSAP1, RNU7-14P, ZFC3H1, SMUG1, OXR1,
ANGEL1, NHP2, NEMP2, RN7SL736P, TALDO1, RAB5B, LEMD3, NEU3, ENSG00000228839, DPYSL5, ACE2, ADCY6-DT, CAPS2, ENSG00000268163, ENSG00000225975, MIR4482, MAT2B, KRTAP2-4, ZIC2, SLC16A10, DAPK3, AC006148.1, NAP1L4, AC136475.4, USP32P1,
BICDL1, GPRC5D-AS1, ENSG00000267321, MRPS30, MYL6B-AS1, HEBP2, PLSCR3, KRTAP5-AS1, PLXNC1, OXA1L-DT, AC073896.4, ENSG00000268870, KLHL13, LMTK2, ADARB2, PRND, ENSG00000237419, ZNF362, MMP13, AC136188.1, TMEM69, CYP2AB1P, ARL5A, ENSG00000253455, CDCA7L,
PPP1R35, LOC124900246, ZSCAN29, AC007603.1, RPL39, IQCF6, PIP4K2A, CNN2, SNAI1, RABL6, TPMT, FGD4, RUBCNL, ALG8, SRPX2, SIRT6, UBAP2, BTNL8, AC125613.1, GPCPD1, POLR2B, FAM13A, C20orf202, STX3, ATXN10,
ENSG00000267760, RNF181, NEIL3, RANBP9, CRYZL2P-SEC16B, ZNF473, BCOR, POP7, RIMKLB, SPRYD3, MAT2A, PSMD2, ENSG00000233975, AC068025.1, MYO1B-AS1, RLF, SDHAF1, ENSG00000231160, C2CD4B, COG1, ARMCX5-GPRASP2, AL157831.2, SLC25A1, C6orf52, AC025437.4,
CD63-AS1, KRT12, SEC61G-DT, OTUB2, BIRC7, ENSG00000258887, ENSG00000233352, TMEM150A, BRIP1, FUT3, KHDC1L, XRCC2, ZNF8-ERVK3-1, AC092435.1, AC025262.1, ENSG00000200084, MS4A19P, DALRD3, NSUN5, CEP128, FZD2, ENSG00000278754, ENSG00000265758, ENSG00000268133, TOX-DT,
ENSG00000145075, MIR378D2HG, BTN1A1, UPP2, ZNF384, PRKAB1-AS1, AL359706.1, ENSG00000234775, ENSG00000282527, ENSG00000279164, WDR18, MIR3646, RPS6KA4, DENND4A, ENSG00000239911, ZIC1, LRCH1, SLC19A4P, SPRED1, CMC4, RNVU1-2A, UBE2E2, PRMT1, GLB1L, DTL,
AC022778.1, EIF4EBP2, VCPKMT, ENSG00000234008, RNU6-66P, VMA12, PSPC1, HDGFL2, BTBD10, MED11, USF3, ENSG00000226944, ATPAF2, SDC4, LINC01095, TK1, ATP11A, ENSG00000225552, ENSG00000234721, ODC1, S100A10, CDH24, AC005901.1, UPF2, ENSG00000253234,
RCAN3, PARP1, RNU6-411P, RRP7A, TM2D3, TRAPPC3L, CD55, AQP5, HTT, LMBRD1, PFKM, CPEB2-DT, CFAP20DC, SDE2, TAF4B, IL4I1, VPS41, ENSG00000270136, SLC17A5, ENSG00000255507, DAP-DT, TNC, MTF2, DNAAF6, AK7,
CACNA2D4, ZNF567, AC027315.1, ENSG00000251585, DROSHA, PTGDS, ENSG00000227713, TIMM13, AK5, SLC9B1, FBXO5, CHMP2A, CCDC125, PSG4, PMEL, ENSG00000239967, MAP4K3, UQCRB-AS1, DOCK5, ATF7IP2, IRF2-DT, CHMP2B, KLHL10, AL359397.1, ENSG00000272931,
BMS1P4-AGAP5, HDAC6, EIF2AK1, LINC01653, FAM20C, SUGP1, AC005972.3, NSMF, C22orf39, COMMD10, TMEM87A, ALG3, LMO2, SEMA4F, UQCRC1, EIF2AP2, RASSF5, ENSG00000235205, TMEM14B, ENSG00000273860, AL354919.2, AADAT, SKIC2, SAAL1, TMUB2,
RNF38, SLC31A1, ENSG00000238048, CSH2, AC079174.1, ARNT2-DT, LOC124904535, ESRRA, ENSG00000281311, RNU6-694P, EXO1, RBL2, AC016722.1, OR2G1P, KCNH2, COL9A2, TAMM41, ENSG00000233643, PDRG1, SSPN-AS1, SEC24C, MDC1, MIR548F2, IGFLR1, USP38-DT,
ZNF791, LOC122526780, EPS15-AS1, AL513321.2, SDHAP1, RPL39P28, ABI2, POGLUT2, PIK3CA, UPF1, AC133865.1, PMF1, PPP1R3D, AP002433.1, ZNF462, ARL3, RNASEK, ADCK2, ENSG00000243993, MIR301B, LOC124904048, RN7SL342P, ZSWIM8, LINC02722, ENSG00000280351,
AL365434.1, E2F4, LDAF1, ST20, MYO5B, LOC105373974, LINC02166, SCYL1, TMEM120B, ENSG00000249650, KCTD20, AC026726.1, PRDM16-DT, ENSG00000267477, CCDC61, MYH9, SLC2A12, NPHP3-ACAD11, PHF20, SLC43A3, PSG6, ENSG00000262950, RIMKLA, ZFYVE9, SUMF2,
AC024587.2, WNT5B, SKA2, AC023302.1, CARD19, OGFOD1, SLC46A3, ENSG00000250655, PCDHA1, CLPX, UBN2, BOLA1, RHOBTB1, UBQLN4, MILIP, WDR38, PARAIL, NARS2, ACTR3B, RPL10P15, ENSG00000228215, THYN1, NUP54, AL161785.3, STEAP2,
ENSG00000232950, NOP14, PURB, ENSG00000276386, SORBS2, FUT6, RBM12, HSPA2, DYNLL2-DT, RPL19P7, AC120024.1, ZNF252P, EXTL3, FBXL20, TMEM39B, HAND1, MRGPRD, MEX3D, ENSG00000228453, TBK1, RPPH1, AFAP1L2, NDUFS1, ENSG00000234961, FAAP100,
UXT, AMIGO2, MBTD1, CEMIP2, DYNC1LI1, AC010424.3, KMT5B, LRRC28, INSYN2B, PRDX2, MINK1, AL603840.1, ENSG00000275038, CORO7-PAM16, DPPA5, AC106892.1, ZFYVE26, ZP3, ENPP1, HJURP, TRIM56, PRKCSH, MANEA, ENSG00000221031, CHCHD10,
ENSG00000260404, AIF1L, DRAM1, ATP6AP1, SLC9B2, ENSG00000226419, TSHR, HRCT1, CELF4, NCAPD3, ST3GAL6, ZMYND12, REEP5, KDR, DPY19L3, SMIM45, KNG1, TRIM4, SNTA1, IDS, GRK3-AS1, EMSY, IFT140, KIFAP3, IBTK,
C10orf90, MR1, SC5D, AL138995.1, MAPK15, ENSG00000256725, LPP-AS2, CIPC, KCTD1, RNPEP, PPP1R14C, WDTC1, VPS28, DAD1, GTF3C6, SUB1, HOMEZ, CXXC1, YIF1A, ENSG00000280129, HASPIN, MZF1, ZBED11, RDH10-AS1, KCNS3,
AP003465.2, WDR37, FNBP1L, MAD2L2, WHR1, LINC00574, GSTA9P, TMEM123, POLR1A, TMEM44, ENSG00000228067, TRMT11, MIPOL1, AC011374.1, MIR548H4, TRPM1, SLC35F5, AL022313.4, SREBF2, UFC1, COQ3, NMNAT3, AC004053.1, AL451042.1, IKZF5,
AC007663.4, FAM43A, ENPP3, NUDT7, WWC3, ZDHHC22, HTR3D, SPEN, CT62, MRPS12, OR52A4P, NUB1, ZMYM4, RNVU1-26, PDE11A, AC010485.1, PKP4, MLST8, FKBP15, CS, HTATSF1, PSMG3-AS1, EEF1A1P23, MFFP3, GMEB2,
MTMR10, BUB1B, AC068473.5, UFD1-AS1, MIR34C, GLIS2, PPP1R26, INTS12, ATAD3A, ACSM5, COX6A1P7, JOSD1, TMEM218, CCDC124, SMIM12, SCAT2, ENSG00000250115, NCF4-AS1, MIR4453HG, WSCD1, BLM, PARP8, ENSG00000255641, ART1, BDH2,
CWF19L2, AC242426.3, DVL2, PEX5L, MMP15, AC064836.3, AL161640.1, ZNF217, RELL2, HCN2, ZBTB9, HECW2, LRRC47, DNAJC24, AL356859.1, GNG7, TET2, KRABD4, PCDHGA9, RNU5F-1, ERCC4, EIF2S1, CGREF1, FMO3, ENSG00000228283,
LINC02028, NAP1L1, GNAI2, EHBP1, FBXW11, RPL23AP8, DRC4, WFDC3, ENSG00000243495, SORL1-AS1, TFAP2A, AC074254.1, AC004522.3, ASB16-AS1, PI4K2B, AL358933.1, RETSAT, DAOA, CDKAL1, ENSG00000273129, NFKB2, NR5A2, DNAAF8, PPARD, SPNS2,
RNU6-992P, ECI2, AL627309.3, SLC25A17, ZNF436-AS1, P4HA1, ASAH1, BMS1P1, ENSG00000217372, ENSG00000171570, AC211476.2, OASL, GEM, NLRP12, LOC102723834, ENSG00000226034, TBC1D22B, ADGRE2, VTRNA1-1, UBA2, EXOC3L4, TES, TMEM105, KCNN3, LOC124900192,
PKD2, SDF2L1, XPOTP1, NEDD4, TENT5C, UNC13B, RNU5B-1, CIBAR2, PGBD1, CAT, TAF15, QDPR, FZD9, TMEM267, ZNF266, ALB, FTH1, NINJ2-AS1, BAZ1A-AS1, HYAL1, RBFOX3, JMJD7, HK2, EPHX2, OAT,
TPGS2, IL17RE, AMN, COL14A1, TIAM1, OSR2, HYKK, GSS, TAB1, MT-TV, B4GALT1, HSD17B3, ISOC1, PSG8, SDC3, MIR3178, PTOV1P1, CHKA, MYL11, OSBPL11, MKLN1, TRAM2, ILDR2, CA5BP1, STARD13,
ENSG00000231933, CHRNA6, ENSG00000267858, PAX2, WDR41, LRRC1, HSPA9, RPS2, IGFL4, AMOTL1, AL137060.3, CHST13, CABLES2, RNU6-450P, ENSG00000279875, AC007638.1, RBP1, RPL31P59, ENSG00000225864, LINC01117, MIR4434, UTP23, DDX3X, EYA2, ENSG00000273796,
STK33, DYNC2I1, FBH1, ZNF503-AS1, ENSG00000223509, CRYBB2P1, ENSG00000272524, ARID1B, ZNF552, FPR2, SNX11, DIAPH3, ENSG00000244086, RNU6-1311P, VPS51, DNAJC5, LAMTOR1, LOC105372705, PPBPP2, DDX46, ENSG00000215464, KBTBD6, PRH1-PRR4, SERINC1, ENSG00000251967,
TCN2, WWTR1, NDUFB10, RASD2, PSCA, AC124784.1, ATM, MMS22L, C11orf24, RPL3, YAE1, NSUN6, NUAK1, NIPAL2, RUVBL2, LIMCH1, KDM1B, ATP1A1-AS1, AC009093.4, CPS1, CCDC93, LOC729732, WDFY2, ENSG00000251151, B3GLCT,
PPIAP81, LOC100533852, AP003354.2, SEC14L1, ENSG00000124224, ENSG00000272969, MYO1H, PPP1R14B, F2, EVI5, AC020934.2, ERLIN1, AC008734.2, ACAP3, ENSG00000231280, C1QTNF1, ENSG00000279930, ENSG00000232352, IRF5P1, RGS13, EEF2K, CTPS2, ENSG00000261348, HMOX2, SEPTIN8,
OR2A14, PIP5KL1, MAPKAPK2, MC3R, OR2B6, BLTP3B-DT, ENSG00000256708, GALNT13, SEC14L5, LINC02777, FAM86EP, ENSG00000223625, KCND2, ADH5, CR2, PSPH, PDE3B, MRPL42, SYTL3, AC026780.1, GRID2, ENSG00000250910, IL1RN, HDAC8, ENSG00000232734,
MRM1, H2AC21, SCRIB, WNT16, MT-TR, ENSG00000254678, LOC105374796, DACT1, UBXN7-AS1, EPS15L1, HSPD1, KAT6B, WDR11, ENSG00000264564, GRHL2, CELSR2, SART1, GTF2A2, RNF168, NMI, U3, MAP4K5, AC113418.1, PTPRM, ENSG00000283263,
C1D, BTBD2, ARRDC2, RPL22P19, LOC124900542, AC025162.2, LINC02893, TBCC, ENSG00000253677, STAT2, ZCRB1, RN7SL160P, ENSG00000233482, AC022509.3, NLE1, VWA3B, CPA3, MYD88, ZMIZ2, CCDC138, MIR193BHG, TNNC1, ENSG00000235911, HTT-AS, HLX,
VDAC3, ENSG00000224680, AC012501.2, INTS5, CNDP1, DEFB122, NDUFC2-KCTD14, RPL13P14, STARD3, RNU6-983P, MED6, DDIAS, AC040914.1, CNPPD1, EPHX1, JAZF1, BLVRB, FAT2, STX12, AC096577.1, IMMP2L, NAA10, ENSG00000253186, ENSG00000237842, DNAAF5,
NTMT1, OTUB1, SKAP1-AS2, LOC105377858, BDNF-AS, IQCH, AC019257.2, LOC124905176, CCPG1, PIGO, GFM2, PCBD2, ENSG00000244513, C19orf48P, ENSG00000253552, ENSG00000198923, SYNJ2BP-COX16, CEP55, SNORD3J, SNORA84, RASGRP3, COPS7A, MTSS1, NNMT, MINDY2,
ANAPC13, IL13RA2, RABGAP1L, AGBL5-AS1, ENSG00000198948, ENSG00000271581, VAV1, KNL1, FAM120A, BMPR1B, AC068418.1, C11orf68, CTNNBL1, ZNF527, CIB1, MT-ND5, MUC21, EFCAB7, LINC00242, ENSG00000272679, FMNL1, ARMC9, AMZ2, SLC38A3, FCHSD1,
KLK13, UBXN7, ENSG00000230866, TXN2, SEC23B, HEATR6, TRAPPC11, RNU2-8P, EEF1A1P45, MRFAP1L1, CRLF2, CDK2AP1, IL11RA, SNCAIP-AS3, FAM89A, CCDC90B, ENSG00000215480, MST1, MIR3185, SOWAHD, AL645924.1, CRYBA4, ENSG00000255254, ACTN2, IGSF9,
ANKRD40, RHEBL1, CDC6, RNU6-92P, AC020558.1, MTCO3P21, AC026355.3, DIRC3, GNL2, MIR2113HG, BCL2L14, ABCB1, PHF20L1, AC100791.1, SLC9A9, PSMD11, ATP6V0E2-AS1, ENSG00000275359, CP, ENSG00000258633, RNU5A-8P, AC145285.6, CCDC34, UBE4A, PEAK1,
AC093702.1, CTSV, SGPL1, BAX, FAM168A, TJP2, SLC38A4-AS1, AL031275.1, ENSG00000273179, DRC5, ENSG00000250770, KLF3, NOC4L, DLX2, ADARB1, C19orf73, ASCC3, JMY, MIR4799, AC005837.4, PRIM2, CISTR, CDCP1, LEMD1, ENSG00000183674,
ZNF614, AP5Z1, ENSG00000267773, ENSG00000275348, SLC25A35, TUBB8P7, HOXB3, ATF7-NPFF, ENSG00000274874, ENSG00000250253, TRIO, SSTR5, C2CD5, SLC60A2-DT, DUT-AS1, RNF39, AL121890.5, ENSG00000239453, CLDND2, ZNF35, CYB5R5, ANKRD2, VPS9D1, PRSS35, KLRC1,
ATL1, RPS6KB2, BRD2, CARD10, PPP1R9A, MFSD2A, ADORA2B, AC091917.3, UNC13D, DCP1A, APH1A, ENSG00000249673, ANXA4, SLC6A9, TRAV41, KIF15, IRX4, GRHL1, MED15P9, DSG3, DNAAF1, LOC124903667, TFCP2L1, B3GNT5, SERBP1,
DYRK4, PITX3, AC117500.1, TXK, STT3A-AS1, SFT2D3, PDILT, SEC24D, IPO9-AS1, CDKN2D, TMEM101, ENSG00000260000, TSPYL1, TLK1, ENSG00000244076, NUP62CL, LOC105371773, RHPN1, ARHGDIB, POFUT4, RPP14, DEPDC1-AS1, PTTG1, RNASE11, ENSG00000257155,
HEATR5B, IFI27L2, LOC124903419, AKR7A2, ZNF600, ENSG00000231856, TMEM203, AC004771.3, PRKG1, EHHADH, WASHC2C, PDZD9, RPL41, PAQR4, STPG1, GLRX5, CROCCP3, METTL14-DT, YIPF2, MTCO1P7, C7orf57, SLC6A11, CROCC, HARS1, TOR1AIP2,
TACO1, PARM1, LINC03033, HDDC3, ENSG00000230438, SLC25A10, STRN3, AC078909.1, LOC101928881, ZFR, IQSEC2, ENSG00000249806, ENSG00000280893, MIR3689E, JDP2, MCM5, ITGA1, CLMP, VRK3, ENSG00000249967, GPAA1, COMT, AL139383.1, TSHZ2, NDRG4,
AKR1D1, SLC29A4, PRNP, INIP, ENSG00000253893, AQR, CHPT1, PRPF19, VMAC, LOC105370103, NXF1, ENSG00000273596, DNAJC10, IDNK, ZSCAN21, KCNQ2, SAMD7, PLA2G1B, WARS2-AS1, MIR5588, TOB1-AS1, NLRP3, SH3D19, DHRS7B, CD6,
ING4, PSMB6, ENSG00000235382, GPHN, ENSG00000237753, SYMPK, PMPCB, AC016877.3, AC145285.2, GFRA2, RNF19A, ARFIP2, WARS1, RDM1P5, TMEM182, CYP2J2, H3C1, ENSG00000237380, AC079210.1, SEPTIN7P9, UBE2U, CLCA3P, C9orf43, TMEM9, SVOPL,
ENSG00000254638, ENSG00000249183, MIER3, STAB2, RPL23AP48, NCOA4, C5, ENSG00000250049, INMT, CASKIN1, BBX, ENSG00000258168, CYP20A1, BAG3, ENSG00000248161, RN7SKP177, AC016229.2, ENSG00000277782, ENSG00000248770, SASS6, MYO18A, ACAD10, ENSG00000257476, ENSG00000227271, MIR22HG,
AC007879.2, RPL11, MAPK9, SFSWAP, TMX1, SLCO3A1, CDC73, RN7SL734P, CSN1S1, FMN1, CNKSR3, TNNI2, HIP1, MRPL2, FZD4, ENSG00000259685, CYREN, PSAT1, ERLIN2, TIMM8B, ENSG00000267905, DVL3, ENPP4, ENSG00000273015, LRCH4,
ENSG00000120341, ENSG00000270604, NME1, SLC25A39, PLS3, CPEB3, HCFC1, MTND1P5, ENSG00000273167, RNU7-120P, ZDHHC2, INPP5F, ENSG00000279992, TINAGL1, MACO1, ENSG00000238108, AC064807.3, METTL1, PIWIL2, CYB5R4, LMLN, RAB11FIP1, ACYP2, ERO1A, SLC44A2,
VWA8, SH3PXD2A-AS1, TPR, DONSON, ARHGAP11B-DT, TPT1, KIAA0513, PPP1R16A, AC133552.5, RARS1, LINC01144, NAV2, ENSG00000271949, FAR1, CES5A, SGPP1, CASP4LP, ICAM1, ARAP1, FOXP2, TMEM64, ENSG00000224086, CACNA2D2, CEP162, TACC3,
MXRA7, WDR45, LINC01273, AC022874.1, LIMK1, ZBTB43, CYP2B6, MKS1, ITGA7, ZNF281, PDK4, ENSG00000204709, ENSG00000273734, KCNQ1OT1, ZNF544, EDF1, COXFA4L2, PDZD11, DENND4B, HIPK1, ZC3H7B, AL357314.1, TMEM91, NIFK, KATNAL2,
RN7SKP11, MTNAP1, BSG, SPTLC2, INPP4A, MPPE1, AC009961.1, ENSG00000198211, CFAP99, PRKCH, UBE3A, USP18, AC087623.1, EPHB1, GOPC, ENSG00000260159, CFAP276, LOC124900270, RIPK2, AC067945.2, POLR3C, BYSL, AC067930.1, NDUFA8, EHF,
RNU4-73P, BUD31, FBXO36, CCNP, KIF5C, AC092590.1, LMBRD2, TCAM1P, DUSP14, LINC02068, FAM222A, TXNRD1, AOPEP, RNU6-743P, MTCO1P21, AC103876.1, PDGFD, C3orf80, APBA1, FPGT-TNNI3K, LRFN2, PTMS, P4HTM, RNU6-692P, SNX19,
ACP3, LINC02356, BEX2, SUV39H2, DEPTOR, CHKB-CPT1B, RTL8A, CHRNA5, NME9, AIG1, DUSP11, RFC3, AL592295.4, COPB1, CSHL1, AMER1, STK31, PTGES3, SKIDA1, ABCA4, ENSG00000269954, ZNF557, TRAF4, NCS1, TMPRSS11BNL,
GPRIN1, ENSG00000229401, H2BC26, SMG1P5, CLIC1, TCF20, ADAMTSL5, GUCD1, ENSG00000224361, DCP2, RASIP1, APC2, NKTR, DAGLB, CLIP4, RAB33B-AS1, MDP1, ENSG00000224416, PHF13, RCOR1, CCDC171, SERTAD2, MAPT, ENSG00000280187, RNA5SP114,
PLSCR4, SH2D3C, SEMA3E, ARCN1, HSD17B12, ORC2, C17orf113, ITFG2, ENSG00000279329, NPM2, DPYD, FAR2P3, ZFAND5, MAIP1, RNA5SP236, AL358472.4, FO393415.3, RUNDC3A, KASH5, ENSG00000249846, ARRB2, SATB1, SOS2, CITED2, SLC25A21-AS1,
DELEC1, ENSG00000261886, RPL37A-DT, ENSG00000254275, COX5A, MAD2L1, FZD5, IGLV3-21, ZC3H13, PTRH2, AC139149.1, KCTD7, NCOA2, RASSF4, ENSG00000276670, DNAJC3-DT, EMILIN2, CLMN, HPS5, TMED7-TICAM2, RBM45, VARS2, ZNF22-AS1, PLPPR2, ENSG00000265008,
RADX, MIR4519, ALCAM, MTUS1, POLDIP3, TEF, LINC00706, ENSG00000250515, LCK, MINDY4, PNN, ENSG00000280156, NABP2, AC074327.1, ABCE1, AC090150.2, AC004875.1, AC104123.1, ENSG00000235040, FAM220A, TRIL, APBA3, GAREM1, AC109492.1, NDFIP2,
TMEM150C, CSTF2T, ENSG00000247844, GRIK2, SLC25A24, LOC105372165, RPL7P44, FAM157D, PCSK5, ARHGEF3, IGF1R, LRIG3, EME1, FXR2, ENSG00000231569, CDKN1A, SMARCC2, SPECC1L-ADORA2A, KRT15, ANKLE1, ENSG00000249069, ENSG00000264874, RNU4ATAC9P, ERICH5, TMOD3,
NEURL4, UNC45A, PLAGL2, ZNF551, ENSG00000256035, ZDHHC12, CNBP, UVRAG, GXYLT1, DPH5, BLOC1S5, PSG2, GALT, KDM8, ENSG00000279410, SRCAP, OGT, PICSAR, CEBPD, USP7, CNPY2, ENSG00000229539, RNU6-1298P, CBFA2T2, RRP15,
IL10RA, TRIM44, ZNF286A, RXYLT1, TMEM171, ENSG00000231304, SMN2, NCALD, MCCC2, ERGIC3, TMEM135, ENSG00000196295, AC008686.1, LOC105372430, SRGAP2, NR2F2-AS1, ENSG00000202360, ZNF8, COPS9, ENSG00000228288, ZNF226, ENSG00000254887, SSMEM1, MIRLET7I, MYORG,
CHST15, TBX18, PIF1, ISM1, AC093904.1, CDK2AP2, AC092117.1, MSL2, CDCA8, AC015936.2, ISY1, GPC3, FHIP1B, ZNF740, LASP1, TRBV12-2, MTND3P21, AC009812.1, KIFBP, GPAT4, KYNU, AL355075.4, MBNL1, PAX9, ENSG00000248993,
SPATA33, NPRL3, RALGDS, SOX8, NDUFB9, TPD52L1, MKRN2, AC123023.1, RN7SL203P, ENSG00000280603, GJA1, CRTAM, AC103925.1, RTEL1, AC109462.3, NUDT4, FDXACB1, DLG2, AC100778.2, FAM135A-AS1, SCN8A, LARGE1, AURKAIP1, KSR1, DENND2B,
CHD5, AC012456.1, MCM6, LINC01336, RPL21P42, ITGA11, AL136322.1, SNAPC3, FBXW9, NGEF, MIR8059, HINT1, LINC03050, RND1, CHORDC1, ENSG00000260411, EDRF1, SELL, PTCD3, SYNCRIP, AC004069.1, ENSG00000272525, C1GALT1C1, AC126773.6, PHAF1,
HSD17B4, ACOT13, SH3GL3, LRRC8C-DT, PLEK2, YEATS2, SPNS1, POGK, HMGCS2, HROB, HYOU1, LTO1, SPP1, DGKB, RRAGC, RPS27AP15, SNHG1, LINC00642, RNU6-7, PCDHGA11, LINC02173, IFNAR1, RCE1, ITGB1, JRK,
KCNF1, CMAHP, ENSG00000270336, RND3, WDR5, RNF217-AS1, ENSG00000125899, MIR7843, WAPL, MX1, CYLD-AS1, NAIP, CTSC, ENSG00000279791, PRRT3-AS1, ENSG00000218586, FNDC7, TMEM229B, PRRT1, NUDCD3, TNFSF12, FBF1, ENSG00000255104, DGCR6L, ENTREP3,
AL357078.1, PTPRG, ENSG00000253477, ST8SIA1, ZNF397, HCG25, TRIM14, KHDRBS1, ENSG00000233871, SNX6, MFGE8, LINC02458, FBXL14, GID8, AP000640.1, GSTK1, AC104461.1, TMEM132B, PARPBP, ZBTB17, NEURL2, ENSG00000225730, ENSG00000262879, MAPK10, VNN2,
RPL3P9, OGFOD3, BX927359.1, KHK, ZMYM2, ENSG00000230310, SULT4A1, SNORD114-24, MB, RPL30P6, ZNF852, C17orf58, C11orf91, ENSG00000259753, PIP4K2B, ZNF274, RNU7-104P, DDX20, AHDC1, USP32, POLR3GL, TVP23C-CDRT4, SNORD3G, RNU6-273P, ENSG00000260282,
ZNF169, ABLIM2, MIR4645, PNKD, ENSG00000253120, ENSG00000233456, AC010486.3, CNOT12, MYRF, AC097532.2, CT70, ANGEL2, SPATA31A6, GNLY, WIPF1, AP001025.1, DMAP1, AC008060.4, MUC3A, ENSG00000232736, PACRGL, ARPC5, DLG3, ENSG00000257820, CREB5,
ENSG00000258026, ELF2, ENSG00000255552, TTC16, TMEM130, TSEN54, DUSP23, LNPK, WNT11, ENSG00000267001, KRT8, AP001437.1, FBXL13, HBG2, BPIFB1, MBD3, ASCC2, KRCC1, TMEM18-DT, P2RY6, ARB2A, SAR1A, CLTC, TAF1A-AS1, ATP9A,
C1orf87, ENSG00000230183, LINC02280, KBTBD8, PRDX5, DUS2, Y_RNA, ENSG00000267340, HLTF-AS1, LINC03051, ATP5F1A, LINC02615, ENSG00000233190, ENSG00000252850, AL356133.2, SYVN1, LOC101927495, DNMT3A, ICA1, XXYLT1, RUMY1, FKBP10, SLC67A1, ITIH3, GLOD5,
HMCN2, ZC3H18, PUS10, PBRM1, PELI3, DYNC1LI2-DT, CYP2U1, ENSG00000264971, IBA57, ENSG00000256540, GNA12, RNU4-74P, CYP26B1, ENSG00000263748, AMN1, ASPNAT, OR10AE3P, CTNND1, RTBDN, TRPC4AP, ENSG00000217120, ABCC2, NIPSNAP1, ITPRIP, SUN3,
GALNT7-DT, ABHD4, GINM1, CLINT1, ENSG00000231991, CTBP2P4, ENSG00000277826, GPR143, ATP6V0D1, FABP5, LEMD2, BRD3, ENSG00000273472, LYSMD3, ZNF875, AMDHD2, LINC02593, RNU6-782P, ENSG00000249743, BCL6, PPP1R8, RNU6-1286P, POLR2DP2, SLFN12, ENSG00000224589,
SLC5A11, LINC01091, ENSG00000255292, GMPR, TPCN1, HSPE1, ENSG00000234811, SRSF6, DMRT2, ZNF641, SLC4A11, KCNAB2, LMO7-AS1, ENSG00000228695, PYROXD1, NVL, ENSG00000236514, ANTKMT, HIGD2B, ACKR3, UBE3C, SOAT1, SIRT7, RASSF7, PHF19,
ENSG00000263917, ADGRE5, ENSG00000253680, DPP4, AC006511.4, RLIG1, LINC03015, TGFBRAP1, ENSG00000260641, SUN5, RN7SKP175, AFAP1, DTWD2, SERPINB13, HSDL1, EMC1, SDHAP4, SEPTIN9, DUSP13B, ENSG00000228624, AC025947.1, TXNDC16, PSENEN, SCO2, HSD52,
ELF5, CRACDL, AC008572.1, CCDC175, CD24, SNX1, AC007493.2, MARCHF7, MRPL11, AC012368.1, SIRPG, MSL3P1, NOL12, ZNF483, DCTN1, BATF3, PLEKHA8, SETD3, HAS3, SSR4, MOSPD2, DMXL2, NFATC3, RNGTTP1, PSD3-AS1,
RPL36A, ZKSCAN1, DYNLT2B, NEMP2-DT, ENSG00000227857, GGCTP1, AC073842.2, LINC02749, SNHG16, ENSG00000213204, CENPBD1P, PROCR, LMNB2, AP4E1, AL133232.1, SECISBP2L, OSBPL8, SDF2, XPO7, HSP90AA1, RAB5A, FLAD1, ADRA1D, VAPB, NR1H2,
DDX17, WNK3, KMT2C, CDHR3, ENSG00000230521, TAPBP, MTX2, NDE1, TRAJ24, ZKSCAN2-DT, AL590644.1, SCML4, SUPT4H1, ENSG00000280161, STEAP3, ANKRD24, TBX1, ENSG00000259241, ENSG00000254957, TGIF1, CTXN1, ENSG00000219284, SEC62, RN7SL181P, MROH8,
LRRC78P, EXOSC8, AC005304.1, ALDH4A1, MIR4530, SMG6, AP1M1, ENSG00000203497, HMGB1, NUP155, SPG21, NR1I3, AP3D1, SP140L, RBPJ, LIPT2, ENSG00000224307, SLC11A2, ENSG00000267334, ENSG00000249333, ZNF317P1, ENSG00000259827, AP001372.1, MFN1, DPEP1,
MAP2K5-DT, TRAV17, ENSG00000219993, CFAP206, AGAP1, ENSG00000231920, ENSG00000105889, KLHDC9, P2RY2, RGMB, SETDB1, ENSG00000272172, SCIRT, TOP6BL, LOXL3, FOXA2, IFT172, AC108488.1, TGS1, POLR3H, KBTBD4, GAS6-DT, LOC124908064, ENSG00000249973, AC108134.3,
ATG7, MRPS34, TDRD10, SYT5, AMZ2P1, CBR3-AS1, FUT2, C9orf72, TMEM8B, DBIL5P, ACOX2, WASHC2FP, UBP1, UGCG, INTS6L, ENSG00000272523, MOV10L1, FRG1JP, FXYD6, ENSG00000225053, AC112236.2, GMCL1, ATG3, ENSG00000111780, HACL1,
HDGF, ENSG00000261045, AL450992.1, LIG3, ENSG00000232298, WRAP53, GRIPAP1, ENSG00000257327, ZNF83, YBEY, PITRM1, SORT1, TEN1-CDK3, AP4B1, LINC02823, TRIM29, PCDHB14, RNA5SP277, DDX42, ZNF654, LCT-AS1, ENSG00000279320, CBL, KRTAP4-4, NUDT2,
LOC100505985, SLC38A12, LIPE, TYRO3, CELF5, SOS1, ENSG00000232202, CEP20, AKAP17A, PDE5A, MAPK1, FAM229B, CXXC5, KLRD1, SERPINH1, ENSG00000163156, ADM, WASIR2, LYPLAL1-DT, ENSG00000255050, CLCC1, PROS1, ZNF142, CEACAM7, ENSG00000255121,
DPH2, BEST2, NT5C, JMJD6, GSTO3P, KIF5B, ZDHHC23, SLCO5A1, SLC44A3, TMEM147, ENSG00000251489, RPL14P3, HES2, CAMKK1, ZNF861P, ZNF627, CEP131, ENSG00000260976, GFPT1, PCSK6-AS1, GLYCTK, ECHS1, AL590787.1, LOC100652758, ENSG00000278938,
LOC101930276, SDHAF4, TNFAIP3, RNF10, LOC124904542, RWDD3-DT, CCDC7, ENSG00000272657, DDX49, INPP4B, AGO4, LOC124902453, ENSG00000233797, PPAT, ACSL5, SLC2A1-DT, OTUD6B-AS1, AKIRIN1P1, RPS8, MFF, CFAP410, AARS2, ENSG00000255239, ENSG00000279877, GTF2A1-AS1,
AC010547.2, ENSG00000271538, RXFP1, COA8, CEP126, UCHL1, RPSAP54, KCNIP3, ENSG00000258179, WNT1, LTBP1, KLF13, WNT10B, HOXB6, AQP9, TLCD2, AC020978.4, AL645608.2, BTF3, LOC100506444, WRNIP1, MYBPC2, MAP4K1, ABTB2, IBSP,
LOC124904522, ENSG00000254140, ENSG00000251003, IRX5, MRPL27, TFG, ENSG00000283186, KCNT2, PLEKHH1, SOX6, MRPS9, TNFSF12-TNFSF13, MIR3667HG, P2RX6, THSD4, CHCHD4, MFSD1, SLC25A28, MFNG, FKRP, SLC15A4, ENSG00000228917, SPAG9, ENSG00000253390, INTS13,
NSD3, TRABD, MIR584, ATG101, SPAG1, LARP4, DENR, SUCLA2, OR52U1P, IFIT5, IFT46, RNF14, USP21, ZNF652-AS1, HLA-F, AC106820.4, ENSG00000258474, CHST12, PIN4, MINDY3, FAM111B, SSBP4, NOS1AP, TRBV13, STIM2,
SPCS3, SSPN, HNRNPDL, PARD6A, PRKAR1B, MAP4K3-DT, WWP1-AS1, WDR91, NFS1, CNN3, MKX, ENSG00000270982, AC034102.3, AC016993.1, GABBR2, ZNF425, OGFOD2, LINC01716, MPLKIP, SYN2, ENSG00000235083, GJE1, RNU6-849P, SPAG7, ENSG00000256465,
ACTR2, SELENOT, TMEM272, TRAJ23, NCKAP1, TUBAL3, MMUT, PET117, ENSG00000225914, MLLT10P2, MON1B, MIR4488, MIX23, SLC9A1, AC006238.1, ESD, AC093916.1, ENSG00000275502, AL354707.1, CRYBG2, DPP3, SHROOM3, ALG1L9P, COL9A1, TLR10,
RN7SL849P, TMED7, TMEM59L, ZNF124, STAG3, DYDC1, MOB1B, SLC26A5, PHPT1, TRAV8-6, ZBTB24, STK10, KXD1, MMS19, WDR75, MIR1915, RNU6-929P, ZNF346, MDGA1, TRPV3, N4BP2, ENSG00000277511, PSMB9, ECD, ENKUR,
MORN4, CDKL5, GPR156, SLC6A6, ENSG00000246283, LAMA4, NOTUM, PGGHG, CCDC106, LOC124902847, CFHR3, THAP12, RN7SL654P, KLRG1, ENSG00000063587, ZNF333, C19orf38, TIAM2, KRTCAP3, MAP3K3, LPIN3, RFC2, ACVR2B, ERO1B, APOBEC3B,
SNORA72, TRAV12-1, TNKS2-DT, SPAG17, ANTXR1, CNTNAP3B, EMID1, CCDC183, ZNF215, ZNF17, PDCD4, CPNE1, LRRC8D, SMC1A, KIF26B, FGD6, SERPINB9, CYP2R1, PPP3CB-AS1, MIR210, DYM, RNA5SP410, KIZ, FAM53A, KATNBL1P5,
TFEC, TRAPPC2L, PDE1A, HDAC3, TLR1, NUP85, TGIF2-RAB5IF, STKLD1, AP2B1, WNT3A, METTL17, ATF7, PPL, AL021408.1, TPM4, ENSG00000228144, HLA-H, HOXA3, KDM2B, TRAV29DV5, TMBIM1, CLDN4, ENSG00000236021, GNB1, ENSG00000133961,
LINC01485, TGM2, NTS, SLC25A15, PDZD7, ENSG00000234567, TRBV14, LOC105379311, ENSG00000270607, AL139286.2, PFKFB2, AL354919.1, RNU6-951P, ENSG00000181222, KLF16, ARFGAP2, SAXO1, BRD9P1, SLC2A11, ENSG00000248121, FASTKD2, HILPDA-AS1, DEFB125, AIMP2, KRTAP5-8,
ENSG00000260537, ELMO2, MIR4527HG, LOC107984399, PLCZ1, NHLRC3, GPR17, PPFIBP1, TEX261, ENSG00000250257, ENSG00000256377, ACOX1, ENSG00000280022, GPX5, WDR31, GTF2IRD2P1, CEBPA, APOE, ZNF232, AC135279.4, ZCCHC8, ENSG00000236818, CCDC97, NR4A3, NELFB,
CHMP1A, TEX11, ENSG00000257520, SLC35C1, MRPL48, PALS1, ENSG00000263154, SAP30-DT, TMEM59, PSMD13, MTND4P6, SYNGAP1, EMG1, SUZ12, ENSG00000231188, LINS1, PPDPF, ENSG00000223745, ENSG00000248750, ENSG00000229922, SH3TC2, LINGO1-AS2, ZNF783, ARTN, CAMKK2,
UNC13A, POLR2I, ENSG00000229204, CDPF1, TBC1D17, NLGN1, RCC2, PAFAH1B1, PSMG4, LINC01291, FABP12, ENSG00000150526, MRPL30, RAP1GAP2-AS1, ENSG00000259164, PTCH1, TRBV24OR9-2, FAM149B1, SMC3, ENSG00000273297, DNM2, EPM2AIP1, ENSG00000280916, ENSG00000239332, ASAH2B,
TTC17, ENSG00000183586, VAT1, ENSG00000225416, TSPAN14, AC090206.1, AL158835.2, HNRNPK, RAB3GAP2, ENSG00000256904, VMP1, LOC101060000, AKNA, MYL12B, KLHL5, PSMD9, PDLIM1, E2F6, PHOSPHO1, CYP3A43, AC005606.2, ENSG00000234350, SYNE2, WIPF2, ENSG00000228055,
NRF1, MICOS10-DT, CCNJL, SYNGR3, VEGFA, PTGES3L, SYNJ2BP, NOX5, HELT, KCNN1, SLC25A29, LOC102723701, FGD5-AS1, PRPF39-DT, CDIN1, ASZ1, ENSG00000229989, SCAT8, TMEM244, KHDC1, AL359458.1, ROCK1P1, USH1C, AC127522.1, TYR,
LSR, FAM174C, MROCKI, PANK1, ERAP2, CA8, AC016687.2, MIR5787, CSTA, BEND3, AL449266.1, ENSG00000175170, TBX6, OGFRL1, ENSG00000244571, TBC1D8-AS1, SPATA4, AC004233.1, PRDX4, AC069213.1, CGNL1, ALDH3A1, AC104662.2, NUDT16, LAP3,
RPL17P16, ZFAND6, LINC00339, C14orf119, AC132872.2, MKLN1-AS, ENSG00000239881, NDUFB2, GSTM2, L1CAM, PTPRN2, AC139720.2, SLC22A31, SLC35A4, TSNAX-DT, ENSG00000260104, AC090970.2, ZBTB47, POMK, GBP7, DIAPH2-AS1, SLN, RN7SKP114, FAM86B1, SMPD2,
IQCK, TDRKH-AS1, RTN4RL1, LRP3, CBARP, LOC105379109, ENSG00000226659, TMEM158, SPATA6L, DNAJC28, PON3, CASTOR3P, MMP26, AP000757.2, MIR3660, ATG16L2, NOMO3, ENSG00000234402, RNF207, OSBPL9, SHD, ENSG00000272508, RTCB, ENSG00000233902, AC010761.6
